# GTF2IRD2B (GTF2I repeat domain containing 2B)

Organism: Homo sapiens
Source: ChEA3 tissue library, fibroblast
Content: genes co-expressed with the factor in samples of this tissue

Co-expressed genes (300):
CAPN8 PKD2L2 CROCC2 AC009263.2 FOLH1B GCG RP11-498M14.1 OR11H6 IGLV4-69 IGKV1D-43 MTCO1P35 OR52E1 RP4-560B9.5 RP1-37N7.5 RP11-1H8.6 ARL2BPP3 OR2L6P INS OR2A4 SLC34A3 XPO6P1 IMPDH1P4 GKN2 ELOBP1 ATP5F1AP7
AC002310.10 CTLA4 RP11-632C17__A.1 CRCP RP11-345J4.3 AC115617.2 DASS-23B5.1 RPS10P3 RP5-837J1.1 RP11-120J4.1 NCOR1P1 TRIM73 FOXB2 REXO1L6P HRG RPL23AP46 MTRNR2L5 CH17-39B16.5 PLIN5 EFCAB3 MUC5AC RP11-347C12.3 IGHV3-33 ACTG1P19 IGLC1
SERTM1 DNAH2 GFI1B TNR ACTBP9 MUC15 FOLH1 CTD-3088G3.8 MAP3K15 HAMP FCAR ZNF713 RP11-298C3.2 RPL7P17 GIMAP1 HTN3 OR7D2 AC012454.4 ADAM5 BNIP3P28 PIGR SYTL1 RP11-1109M24.14 CATSPERG CTD-2651B20.4
SLC35E2A CLEC3A RP11-44F14.1 AC127070.1 ZNF665 CTC-281F24.3 GSDMC CD300E MC2R FRMD4B NBPF20 FAM227A RPS6KA5 ZNF383 TAC4 VENTXP4 SLC52A1 RP11-17M15.2 NCMAP ZNF556 IDO2 SLC6A11 RP5-1198O20.5 LAT CCDC57
FER1L5 SV2C ZNF774 NMNAT1 AC108039.1 LRRC77P ZRSR2 CFAP221 RPL29P11 ATP6V0D2 AC010677.5 IKZF3 NLRC3 SLC27A1 CATIP RCSD1 NOTCH4 RPL34P27 LINC03042 EEF1B2P6 ACSL6 AP005901.1 NSFP1 RP11-270M14.1 RASGRP3
C10orf53 SIGLEC10 TMEM236 TSLIG3C RP11-113A11.1 CHRNA7 ZC3H12D PRR19 DUOX1 SIAH1 RP5-1000K24.2 IGHVII-20-3 CLN3 AL021546.6 GSDMB TTPA RGR WDR13 SPIB TMEM266 OLA1P2 AC092933.4 AC129492.1 APOBEC3A ADAMTS20
CEACAM1 FLT3LG RNY4P13 CA5A LDHAL6CP FRRS1L RP5-859M6.1 CTB-167G5.6 RP11-570L14.1 SLC26A8 ESYT3 INPP5B NIBAN3 AARD RP3-468K18.5 AC090804.1 DYNC2LI1 IAPP TIMCCP1 TAT AGO3 SEPTIN7P2 CHST12 CYP11A1 ZNF445
TMEM145 RP5-961K14.2 YWHAQP5 SLC1A6 DRC8 SPN CTD-2521M24.4 DNAAF1 RIC3 ITK GUSBP3 ZNF674 RPSAP12 PRORSD1P CTD-2026D20.3 SCO2 GIMAP2 CACNG8 CARD14 B3GNT6 OR7E94P CD160 SULT2B1 FN3K PCDHGA6
RPSAP46 RP11-1016B18.1 AC005086.3 TMEM80 COQ4 NUGGC FAM153B VWC2 DDX25 RPL7P32 CD28 MPV17L IMPG2 MTND1P10 FFAR4 ODCP AC005251.3 CCNB3P1 RP11-1113L8.6 RP13-198D9.4 TCF23 MAP4K1 SKOR2 SNUPN HNRNPA1P3
CYP4F8 TRIM13 MYH7B GVINP1 RNF222 HYKK LRRC63 NBPF14 CYB561A3 FAM221A ADGRD2 IGHM UBE2L5 MPIG6B CCDC30 SNRPFP1 CLBA1 IGSF6 RPL21P135 ZDHHC8BP SEMA5A RP11-627K11.1 FAM9C CDK11A RDH13
SLC35E3 DNAH3 CD84 AC019109.1 MS4A7 TRAK2 WDR73 ZNF580 LRMDA KIF6 ELMO1 FBXW10 AC110926.4 INGX GOLGA8R ZNF99 ACSM3 GLRA3 RPL4P5 RP11-644F5.10 MANSC1 TMEM156 GHR TMEM78 DEF6
SENP7 SLC44A3-AS1 LINC00674 CDIN1 ATP1A4 RP11-307A17.2 CTD-2014N11.1 PRLHR HEMK1 PLEKHM1P1 MAGIX ZNF726 CTB-134H23.3 HMGN2P46 SLFN12L BNIP3P1 TCERG1L STAG3L5P CEACAM19 SLC15A1 VAV1 C2orf81 RP11-74C1.2 ZNF789 GMFG
